# GO0045071 negative regulation of viral genome replication

Organism: Mus musculus
Source: miEAA, miRWalk GO mature

microRNAs (7):
mmu-miR-124-3p mmu-miR-125b-5p mmu-miR-181a-5p mmu-miR-298-5p mmu-miR-34b-5p mmu-miR-351-5p mmu-mir-483
